Set: GOBP_NEGATIVE_REGULATION_OF_ESTABLISHMENT_OF_PROTEIN_LOCALIZATION
Species: Mus musculus
Database: MSigDB 2026.2.Mm, GO biological process
Description: negative regulation of establishment of protein localization
Exact source: GO:1904950

Members (159):
Sytl4, Hdac3, Jagn1, Cd36, Ufm1, Os9, Abcc8, Mup2, Pkia, Srebf1, Drd3, Ogt, Sirt4, Anxa5, Lyplal1, Map4k4, Derl2, Acvr1c, Derl3, Ghrl, Gnao1, Psmd9, Chp1, Ppp3ca, Madd,
Pde1c, Cdk5, Bard1, Mtnr1a, Fam76b, Ubac2, Kcnb1, Nmu, Gbp4, Drd2, Rhbdf1, Itgb1bp1, Fermt1, Hmgcr, Ppm1f, Akap1, Mup1, Ywhae, Csk, Epha5, Cd200, Svip, Yod1, Aldh7a1, Fkbp1b,
Apoe, Hadh, Nmur1, Pkig, Ei24, Uts2, Pde3b, Rab11fip1, Kcnj6, Adtrp, Npff, Mdfic, Dmtn, Rab11fip5, Sp100, Usp17le, Snx3, Cabp1, Tbc1d1, Mup4, Anxa1, Mtnr1b, Vsnl1, Pkdcc, Adipoq,
Chga, Gdi1, Ghsr, Foxo1, Pim3, Rptor, Fam3d, Oprm1, Il1b, Cyp51, Gnaz, Neo1, Inhbb, Rangap1, Inpp5k, Txn1, Idua, Apod, Lypla1, Ins2, Park7, Ccn3, Syt4, Ifnb1, Ndufaf2,
Hdac1, Ptpmt1, Prkn, Kcnq1, Ucp2, Ndfip2, Hnf4a, Angpt1, Rab11fip3, Adra2a, Erp29, Terf1, Il12b, Pde4c, Ywhab, Csprs, Irs1, Eny2, Dph3, Sergef, Erlec1, Nfkbia, Nr1h3, Srrm3, Kcne1,
Stxbp5l, Mup11, Drd4, Sirt6, Frmd4a, Klf7, Pde8b, Srcin1, Wwp2, Ins1, Mup3, Ube2j1, Rest, Idh2, Tgs1, Il12a, Snx12, Rsad2, Ptger3, Ndfip1, Kcnj11, Rhbdf2, Pfkl, Rab23, Nos1,
Mup5, Nf1, Sumo1, Crhr2, Midn, F2r, Coro2b, Ube2g2, Ptpn11
